Organism: Xenopus laevis
Source: Gene Ontology annotations
Aspect: biological process
Evidence codes: ISS sequence or structural similarity

Genes annotated directly (3):
- aurkb.L (aurora kinase B L homeolog): acts upstream of or within, ISS
- aurkb.S (aurora kinase B S homeolog): acts upstream of or within, ISS
- chmp4c.L (charged multivesicular body protein 4C L homeolog): acts upstream of or within, ISS

GO term: negative regulation of cytokinesis
Any process that stops, prevents, or reduces the frequency, rate or extent of the division of the cytoplasm of a cell, and its separation into two daughter cells.
Identifier: GO:0032466
Synonyms: down regulation of cytokinesis; down-regulation of cytokinesis; downregulation of cytokinesis
Parent terms: is a negative regulation of cell cycle process; is a regulation of cytokinesis; is a negative regulation of cell division
Regulates: negatively regulates cytokinesis
